Organism: Bos taurus
Source: Gene Ontology annotations
Aspect: biological process
Evidence codes: IEA electronic annotation; ISS sequence or structural similarity

Genes annotated directly (5):
- APOB (apolipoprotein B): involved in, IEA
- C3 (complement C3): involved in, ISS; IEA
- IKBKE (inhibitor of nuclear factor kappa B kinase subunit epsilon): involved in, IEA
- PLIN5 (perilipin 5): involved in, ISS
- ZC3H12A (zinc finger CCCH-type containing 12A): involved in, IEA

Further genes annotated to more specific terms (4):
EHD1, PLIN2, SCARB1, SREBF2

GO term: positive regulation of lipid storage
Any process that increases the rate, frequency or extent of lipid storage. Lipid storage is the accumulation and maintenance in cells or tissues of lipids, compounds soluble in organic solvents but insoluble or sparingly soluble in aqueous solvents. Lipid reserves can be accumulated during early developmental stages for mobilization and utilization at later stages of development.
Identifier: GO:0010884
Parent terms: is a regulation of lipid storage; is a positive regulation of cellular process; is a positive regulation of lipid localization
Regulates: positively regulates lipid storage
Child terms with annotated genes: positive regulation of cholesterol storage (4); positive regulation of triglyceride storage (2)
